Organism: Homo sapiens
Source: Enrichr library Rummagene transcription factors
Set type: gene sets mined from supplementary tables of open-access papers
Resource: https://rummagene.com/

Genes (210):
FOSL2, PSMA1, HMX2, MAN2A2, ZFP36, KLHDC2, THSD7A, RUNX2, SLTM, ZEB2, CDK13, FNDC3B, DOCK8, KCTD3, AFF1, LRRC8C, HMX3, EIF3A, EP300, DCAF10, PTBP3, FRY, PSMG2, ZBTB10, SMAD7,
MCFD2, RANBP9, N4BP2, HECTD1, LIN54, PM20D2, MPC2, TMPO, PTPN9, BAZ2B, CDKN2C, REV3L, KMT2E, CDKN1B, RNASEH2B, PDE3B, HINT1, PCM1, MSL2, FCHSD2, ABCB10, RPL36AL, SCAF11, LMO2, RNF103-CHMP3,
ATP10A, LAMP5, ZNF217, CGAS, CHSY1, PDS5A, UBTF, FAM91A1, PLAU, IRF2BP2, CEBPD, MACROH2A1, PPP3R1, XBP1, ANP32E, LARP1B, SASH1, HENMT1, NRIP1, ARID1A, RNF19A, NIPBL, P2RY2, EZH2, KCMF1,
HIPK3, CDKN2A, MIDEAS, SATB2, LRRC8D, APOLD1, LEPROTL1, LRR1, CDKN2AIP, SPEN, SLC44A1, SMC4, NCOR1, PTGER4, RAB27A, TP53BP2, CDC42EP3, MED13L, CHERP, CCNJ, MGAT2, SDC2, FAM78A, DMXL2, GDI2,
MAP3K1, ZBTB33, WBP4, LRRC37B, ST8SIA6, TMEM68, WNK1, DYRK1A, MXI1, SOD2, UNC5C, ZCCHC2, GFI1, TGS1, PRDM2, SYK, NCAPG, KCNN2, WDR27, CDK6, SMIM3, CTBP2, WAC, REEP3, JUND,
PDE7A, SFMBT2, TCF12, NRROS, ZNF804A, ZFP36L2, PPP2R5A, ARHGEF6, AMD1, TBC1D5, IKZF1, CIBAR1, DR1, HOXA9, DRC8, ATRN, FOXP2, SGK3, LSM14A, CBFB, FBXO11, ANO6, HSDL2, ARID1B, PITX1,
CHMP3, LRRC37A2, JMJD1C, DENND1B, ARID2, WEE1, HTR7, ARHGAP11A, GOLPH3, SOS1, TAPT1, FAM120A, PRR11, INO80D, DCAF6, PHIP, PPP3CC, SETD1B, PAN3, C8orf44-SGK3, FLT3, BCL2, NFE2L2, NSMAF, MAP3K20,
MBP, RPAP2, TMEM170B, SMCHD1, UCK2, CEP76, SMAD6, NR3C1, WTAP, PPP1CB, PBX3, FUT4, SEC31A, GLMN, RPL36A, UHRF2, TRIM8, SELENOT, TOP2B, CDPF1, UBA2, DNAAF2, UBE2J1, LRRC37A3, STT3B,
YWHAZ, SKA2, PLAC8, PAG1, CD302, LRRC37A, KAT6A, VRK2, IRAK3, HLX

Set: PMC5263239-mmc2.xls-Zhu 2016 - MLL-AF4-Non-spreading Targets Gene Names 262 Unique KMT2A
Study: PMC5263239
